Phenotype: growth in exponential phase: normal rate
Species: Saccharomyces cerevisiae S288C
Database: Saccharomyces Genome Database phenotype annotations
Description: Growth in liquid culture during the exponential phase.

Genes whose perturbation gives this phenotype (18):
- CAN1 (arginine permease CAN1): null, classical genetics, growth rate comparable to wt in contrast to the null mutant in the Σ1278b background PMID:38903792
- CDC25 (Ras family guanine nucleotide exchange factor CDC25): reduction of function, classical genetics PMID:16549685
- ESA1 (NuA4 histone acetyltransferase complex catalytic subunit ESA1): unspecified, classical genetics PMID:15964809
- GDE1 (glycerophosphocholine phosphodiesterase): null, classical genetics, minimal synthetic medium PMID:16172116
- GDH1 (glutamate dehydrogenase (NADP(+)) GDH1): null, classical genetics, minimal medium with 40 mM ammonium sulfate PMID:9287019
- GDH3 (glutamate dehydrogenase (NADP(+)) GDH3): null, classical genetics, minimal medium with 40 mM ammonium sulfate PMID:9287019
- GLT1 (glutamate synthase (NADH)): null, classical genetics, minimal medium with 40 mM ammonium sulfate PMID:9287019
- HXT2 (hexose transporter HXT2): null, classical genetics PMID:2233722
- MCM1 (transcription factor MCM1): reduction of function, classical genetics PMID:12509445
- PAC10 (tubulin-binding prefolding complex subunit PAC10): null, classical genetics, rich medium PMID:16582437
- PGC1 (phosphatidylglycerol phospholipase): null, classical genetics, minimal synthetic medium PMID:16172116
- RPS27A (40S ribosomal protein eS27 RPS27A): null, classical genetics, YPGA PMID:9271380
- SPT10 (Spt10p): unspecified, classical genetics PMID:16415340
- TAL1 (sedoheptulose-7-phosphate:D-glyceraldehyde-3-phosphate transaldolase TAL1): null, classical genetics, YPD PMID:8299150
- TKL1 (transketolase TKL1): null, classical genetics, YPD PMID:8299150
- WHI3 (mRNA-binding protein WHI3): null, classical genetics PMID:11290704
- YPK1 (serine/threonine protein kinase YPK1): dominant negative, classical genetics PMID:15820214
- ZWF1 (glucose-6-phosphate dehydrogenase): null, classical genetics, YPD PMID:8299150
